GO term: heme oxygenase (decyclizing) activity
Species: Saccharomyces cerevisiae S288C
Database: Gene Ontology annotations
Description: Catalysis of the reaction: heme b + 3 O2 + 3 reduced [NADPH-hemoprotein reductase] = biliverdin + CO + Fe2+ + H+ + 3 H2O + 3 oxidized [NADPH-hemoprotein reductase].
Identifier: GO:0004392
Synonyms: haem oxygenase (decyclizing) activity
Parent terms: is a oxidoreductase activity, acting on paired donors, with incorporation or reduction of molecular oxygen, reduced flavin or flavoprotein as one donor, and incorporation of one atom of oxygen
Aspect: molecular function
Evidence codes: IBA biological aspect of ancestor; IDA direct assay; IEA electronic annotation

Genes annotated directly (1):
- HMX1 (Hmx1p): enables, IDA PMID:17144670; IEA; IBA
